Organism: Homo sapiens
Source: Harmonizome dataset HMDB Metabolites of Enzymes
Set type: metabolite
Association: protein-metabolite associations by manual literature curation
Measurement: association by literature curation

Genes (34):
- APOA1 (apolipoprotein A1)
- APOA4 (apolipoprotein A4)
- APOA5 (apolipoprotein A5)
- APOB (apolipoprotein B)
- APOC3 (apolipoprotein C3)
- APOE (apolipoprotein E)
- CD36 (CD36 molecule (CD36 blood group))
- CEL (carboxyl ester lipase)
- CES1 (carboxylesterase 1)
- CETP (cholesteryl ester transfer protein)
- CPT1A (carnitine palmitoyltransferase 1A)
- CPT1B (carnitine palmitoyltransferase 1B)
- CPT2 (carnitine palmitoyltransferase 2)
- DGAT1 (diacylglycerol O-acyltransferase 1)
- DGAT2 (diacylglycerol O-acyltransferase 2)
- LIPA (lipase A, lysosomal acid type)
- LIPC (lipase C, hepatic type)
- LIPE (lipase E, hormone sensitive type)
- LIPF (lipase F, gastric type)
- LIPG (lipase G, endothelial type)
- LPL (lipoprotein lipase)
- MGLL (monoglyceride lipase)
- MOGAT1 (monoacylglycerol O-acyltransferase 1)
- MOGAT2 (monoacylglycerol O-acyltransferase 2)
- MOGAT3 (monoacylglycerol O-acyltransferase 3)
- MTTP (microsomal triglyceride transfer protein)
- P4HB (prolyl 4-hydroxylase subunit beta)
- PLB1 (phospholipase B1)
- PNLIP (pancreatic lipase)
- PNLIPRP1 (pancreatic lipase related protein 1)
- PNLIPRP2 (pancreatic lipase related protein 2 (gene/pseudogene))
- PNPLA3 (patatin like domain 3, 1-acylglycerol-3-phosphate O-acyltransferase)
- PNPLA4 (patatin like domain 4, phospholipase and triacylglycerol lipase)
- SLC27A1 (solute carrier family 27 member 1)

Gene set: TG(20:3n6/22:5(4Z,7Z,10Z,13Z,16Z)/22:4(7Z,10Z,13Z,16Z))
Link: http://www.hmdb.ca/metabolites/HMDB53920
